Organism: Mus musculus (genes given as human orthologs)
Source: Harmonizome dataset Allen Brain Atlas Adult Mouse Brain Tissue Gene Expression Profiles
Set type: tissue
Association: gene-tissue associations by differential expression of gene across tissues
Measurement: gene expression by in situ hybridization

High expression (872):
AGRP, RNF138, TP53RK, FZD5, TNRC6A, ESYT3, VIL1, EIF3I, GPR35, NPY, AIMP2, CUL7, RPS25, SDC4, SSBP4, CHD2, FRZB, SLC6A6, CFAP418, LRRC45, MAEL, PCSK1N, DDX55, ZNF410, SLIT2,
CBX5, CITED1, ISL1, MRGPRX2, ARHGAP36, DNAJC11, PLAGL1, DIO2, C2orf68, RABL2A, ZNF8, TUBG2, TRIR, MLC1, NAA80, ZSCAN10, ASB4, DDX39B, MKLN1, WASHC4, ETS2, NR5A1, COL6A2, HES7, NPDC1,
SERPINA3, GPR85, CFD, RIPK3, GHRHR, NIT2, ERP29, PARP8, RPS19, AFF4, PLAC8L1, ADAMTS1, POMC, SSH3, HOOK3, P3H4, MKNK1, FEZF1, RPL19, RESP18, GTF2I, DERL2, SET, MAJIN, SCNN1A,
SYTL4, PLXNC1, ACP2, FAM32A, PLCD1, RNPS1, LRPAP1, MANSC1, DLX1, P3H1, LZTFL1, RPN2, STAT3, RPN1, TXNDC11, CSTA, CAAP1, PDIK1L, MORF4L2, CSNK1E, RPS7, F3, TUB, MIOX, NT5DC2,
SLC26A8, MAPKAPK5, VMA22, ADGRL2, C14orf119, CCN4, CD86, PARP9, ANAPC4, ODAD1, CLBA1, ZNF346, MCFD2, RFX1, LSM14A, RNF139, BIRC5, KLK3, FBXO8, TMEM209, HOXD10, WASHC1, SGPP1, RPS12, RPS16,
PDIA3, MAGEL2, TAPBPL, GPX3, DPM3, TMEM176A, TAF9B, SLC25A32, EXOSC7, LRRC40, CDH2, MRPL24, RPS26, CLCC1, TMEM176B, GNB2, RPL5, BAZ2B, EIF4A3, AMIGO2, BSX, PCDHB14, LOX, SFT2D2, CSPG5,
PSMG2, ANAPC5, UFSP1, ZFYVE19, CAMSAP1, SST, BMP15, ACCS, RECQL5, EMC3, FOXJ3, RETN, TXNDC5, STAT5B, TAS2R40, RNF170, GOLGA5, CORO1C, SLC15A2, SLC5A3, DDX5, RPS21, LANCL1, GLOD5, ABCC9,
CHD4, AARSD1, GCA, MTM1, TOR1A, MACROH2A1, IL13RA1, KERA, PHTF2, PCYOX1, CYP26A1, CCDC77, TEX9, NPY1R, OXNAD1, PRKD3, SLC35A1, APPBP2, RNH1, MYOZ1, HDGF, RFC4, POPDC1, CD63, DNASE2,
SLC5A11, COL5A2, MED27, MTMR10, OTP, USE1, HDC, COQ8B, HEMGN, RCAN1, NUP58, CA8, GATC, TIMCC, BRD3, RSU1, RPP21, ARL6, LARS2, EPYC, CDK20, AGPAT5, TRIM28, KCNV2, GPRASP3,
MORN1, RAX, NLRP5, DOCK7, APOBEC3B, CLDN22, GNAS, PLSCR1, ADCYAP1, TMEM248, SYNGR3, ISLR, TSR3, ALDH9A1, PPCDC, MYL12B, CCNB1, ERP44, EFNA5, C11orf91, DCBLD1, VKORC1, ANKRD10, FASTKD4, SDC2,
EP300, MMAA, RPS6KA6, DEGS2, EARS2, CD8B, IL4, BCL2L10, FBP1, FGG, FAM219B, OPN4, CALR3, ANKS6, NIPSNAP3A, XXYLT1, CFAP68, PTS, RAB27A, PPOX, FASTKD5, CPA1, SPTLC3, TMBIM6, CETN3,
HYAL1, SAV1, CXCL17, EPB41L2, IFIT1B, GPS1, IL17RE, ZG16, CFAP58, TMPRSS11D, KANSL1, NAB2, CD200, OSGEP, PDILT, ME2, UBE2A, TFCP2, ANXA13, GABRQ, ALKBH3, INTS8, MSRB2, ARR3, RAD51AP1,
CTSS, S100PBP, DCPH1, TCEA2, SELL, CRYZ, CNPY4, IL17B, ZDHHC20, N4BP2L2, POLD2, DNAH1, CELSR3, SECTM1, MPZL2, CIZ1, G3BP1, PECR, ERLIN2, NUBP2, DPEP1, DUOXA1, MIER2, METTL18, PPP4C,
LIAS, PRMT6, EIF3M, RPS10, RPL12, AADAT, TM9SF1, PJA1, HAUS8, TRIP4, CANX, SARDH, FMO1, PRPSAP2, EGF, GSTP1, RNF180, GPR174, CACUL1, TNXB, UGT2B28, TM9SF4, MPO, RANGAP1, S100A6,
BUB3, RPL18A, TIPIN, SMTN, DPH6, SFPQ, SMC5, KIF18A, MGAT1, TMEM9B, C3orf52, CIAO3, TDRD3, NLRX1, RHBDL1, MYCBPAP, TMEM161B, CIAO1, SLC33A1, PES1, CRABP1, TOP3B, HSPB7, FRG1, CD96,
CCDC15, GTF2H1, ENKD1, PGR, C19orf47, SERPING1, KIF17, PRR5, RPL30, SHISA2, PCDHGA12, FZD8, MYBPC2, TARS1, UHRF1, PLEK2, UBE2Q2, CMTM8, PTPRO, TLE2, NCSTN, RPS11, NUPR1, POU2AF1, CD1D,
ARMC8, CTNS, CCL2, ADAT1, SSR3, POLDIP3, KDM4B, CARTPT, GSTZ1, HCK, PELO, NIPAL2, G6PC1, ENTPD6, CD5L, LMNA, CMKLR2, VPS11, EMP3, SPINT2, TOM1, OSTC, WDR46, NUDCD2, ISYNA1,
DCAF12, GPC4, TMEM79, ARHGDIA, DCDC2, ITIH3, SLC2A4, RNPC3, ATG16L2, CMBL, PIK3R4, FBXO32, FOXB1, NEU3, GJB2, TMEM185B, USB1, IL17RC, RHBDD2, CDKN2C, FCGR2A, ADAT2, NSMCE1, POLR2C, RFX7,
RPL37A, NXF1, MKRN1, GRHL2, AXL, AMFR, ACER3, C1GALT1, RNF40, TRIM56, FAM53A, GNL2, FLNA, KEAP1, HEATR1, HLA-DQA1, TMC8, COL4A3, MOGAT2, NOP56, MASP2, USP21, PLAC1, RALGPS2, STARD3NL,
SPON2, PACRGL, CCDC127, CMSS1, PCDHB2, HTR3B, ITLN1, MYO1F, EFHD1, SWI5, THAP1, USP16, OPRL1, ARPC1B, DAPK2, FIBP, TNPO1, PSMB4, C19orf53, GRAP2, SENP6, ATOH1, TTC4, RAD51B, CHTF18,
ZNF263, GET4, UBASH3A, LAMB2, BRD8, TMEM38B, TXNRD2, CENPO, ABHD14B, MAGEB16, GPR156, LRRC8D, VTI1B, ATG10, CDC73, DNAJB12, UNG, PSMD4, GGCX, PSMG3, RCC1, ANGEL2, SURF4, ATF3, MESD,
ADI1, STMN4, DNAAF2, LRTM1, MATN4, TCTA, TSLIG2, TMEM97, GALM, NMRK1, GPC3, SMC1B, SLC25A35, RIPPLY3, MTIF2, PTDSS2, TRIM27, REXO2, LEPR, BCL2L14, NXN, TRAFD1, PCTP, DCAF12L2, FCRLA,
AAR2, NUP155, CINP, LRRC42, RBM17, AADAC, SDS, ADISSP, UCK2, PELI2, TOP3A, TRAPPC5, PELI1, ADCY6, PRRC2C, HERC1, PKD1L1, PAPOLA, FAM178B, AMACR, RIOK1, SFSWAP, FADS1, UGT1A3, LIME1,
IGF2BP1, NATD1, MBL2, ZBP1, TNFRSF11B, NDN, INSL5, GSTA3, SEZ6L, VAT1, TMEM14C, CRTC3, NUCB2, SLC17A2, DONSON, SULT1C3, TOMM20, FANK1, D2HGDH, COMMD3-BMI1, DCLRE1B, SIX1, SOX11, ACTL7B, IDO2,
MAFK, CEP41, SLC5A9, MRPS23, CXCL13, IL1RAPL1, GRHL1, MARCO, GPX6, NDUFV3, CWC15, MEOX2, FARS2, TRMT2A, CPN1, COX7A2, SGCE, RPL8, SVBP, GZMK, SPATS2, BRD1, C2, LMAN2L, SLC33A2,
BSPRY, EPM2AIP1, NCK2, C12orf56, BAIAP2L1, GAST, TIGD3, ART4, CDHR2, CHPT1, EAF2, UTF1, ARG1, PAK3, POLQ, ASB6, KCNE4, SNX11, EMCN, METTL21A, MEPCE, CRLF2, MATK, MPG, MBD6,
SLC38A7, SLC5A2, NAGA, PCBD1, KMT5C, EXOSC2, MOGAT1, PEG10, RIN2, AQP3, EPHB4, CAPNS1, SPRY1, EPCIP, ABHD5, DRAM1, GDPD2, EGFL7, MAIP1, ORMDL3, RPS2, ZC2HC1B, KCNK2, USP1, MTHFD2L,
RRH, ARF6, FABP3, TPPP3, UBL5, B3GALNT1, SLC68A1, UBXN2A, THOC3, ATPAF2, TMED3, GDPGP1, TMED4, ABHD16A, OAF, SBNO2, FLT1, COPZ1, TP53BP1, MYPN, MYG1, RBM4, PCBD2, ESR1, DND1,
SLC22A13, C1orf198, LMBR1L, CCNB2, SDCBP2, CRIP1, SIX3, ELOVL3, KDF1, RNF144B, CAV3, ACADS, CD4, TOMM6, MCRIP2, XBP1, CD320, ZDBF2, FCER1G, MOSMO, ALPK3, TNPO3, SGSM1, ALPG, FKBP6,
ALOX12B, UPK1B, ALDH2, EPB41L5, ENKUR, CMTR1, ZNF580, DHCR7, SCNN1G, GBP7, NLE1, TEX11, SLC35E4, GLE1, CHST7, ELOF1, ACOXL, GJB5, YTHDF2, VPS37C, MATCAP2, RPS6KL1, MFAP2, CCDC6, SLAMF1,
CRABP2, IMPA2, NKAIN4, TUT1, CXCR2, FAM217A, COG2, TERF1, ZFAND6, ALDH1L2, GRB10, HADH, AP4M1, BTN1A1, PNMA8B, SERPINA10, SLC4A1, CLN3, CHIA, PPIH, MTHFR, GET1, ZDHHC4, SERPINA1, FGFR3,
FXYD1, ARL10, GTSE1, TNK1, ATG7, RFC3, STX3, HNRNPD, RHEBL1, SPATA4, MACROD1, HSD3B7, CAV1, DERA, MRPS5, RLBP1, RPGR, AGER, MCM3AP, BTG3, PCSK1, BEX1, MYCBP2, PRPSAP1, CMPK1,
FBLIM1, NUDC, PAN3, SMIM14, GNPAT, DNAJC24, ISG15, LTF, DNAJC17, MED7, NTRK2, WDR55, RYR3, XPC, GLMP, DCXR, PARVG, GOLPH3L, MTRF1L, MTMR9, AR, CD79A, SSR1, ENO4, TMEM53,
ZNF565, CASTOR1, RPL23, SIGLECL1, PLSCR4, ZSWIM3, PNLIP, CYB561D2, ADM, AIF1L, MYL6B, GNB1L, CCDC8, PLSCR3, PDIA5, DRC1, TRIM39, RNASE10, ZNF354A, TMEM219, IFT81, IL18BP, KHDRBS2, CXCL10, ALPK1,
FAM199X, IGSF1, CDC42EP5, TMEM106C, SLA2, NOC2L, MATN1, LIG1, THAP2, CRP, SFXN2, SCARA5, BUB1, DNAJC16, PGM2, CDX2, NYNRIN, EML6, NXPE2, LYRM2, TMEM208, DDI2

Low expression (710):
HAAO, PDS5A, STIL, EEF1AKMT2, ACTR6, ZBTB6, HNRNPR, LDAF1, SFMBT2, UPK1A, KLRD1, TSEN15, CRYBB3, PCDHA13, UQCC6, UBE2E1, C3orf18, TMEM8B, YBX2, GRID2IP, TIMM17A, PURB, ARL14EP, ZBTB42, PSME4,
RAD51C, PSMD5, KLRG1, PGP, KLF13, ZSWIM2, IFNA4, DGKE, GRIN2A, APOL2, TLCD2, MNAT1, TBC1D5, PDZD7, MSH5, POLR1E, SLC22A14, VWC2L, RMP64, IKZF2, PAX5, CNOT11, RPS19BP1, CDH19, HCFC1R1,
MBTPS2, RNFT2, WDR20, PPP2R2A, MOB4, HAPLN1, JAK1, ABHD17A, CREB1, TMTC2, IFI16, SLC25A40, AHDC1, STARD3, TREML2, SCFD1, POPDC3, DMXL1, GMPPB, KDM3B, STAT2, BMP1, ANKS1A, TECPR2, ARPC2,
KCNS2, FBXO34, NDUFB6, RIMS1, TERF2, ZNF212, AK7, KRT12, LIN52, RNF220, NUP85, CYTH3, ZFP90, WNT5B, SCRN3, RAB11FIP5, MSRB1, TMBIM4, CDK11A, TAMM41, DDX1, KRT16, MROH6, SCN8A, HECTD1,
FABP2, ASAP2, NRIP3, ATP5MJ, LOC101928220, ATP5MG, MICALL1, C4orf36, F11, PIH1D1, STAR, ACBD5, TRMT2B, HIPK4, TULP1, FBXO7, SLX4IP, LRIG2, ATG4C, ANGPTL1, OGG1, TCEANC2, FAM3B, ZBTB33, EIF2A,
TPRG1, TRIM14, PEDS1, IPO7, PLXNB3, GRPEL2, RASSF3, XAF1, EVI5, PARP1, IMPA1, RPF1, RAVER1, TRAPPC8, MED22, SPSB3, GSPT1, NUDT19, EBAG9, KCTD6, TNF, INTS2, MAPK8, NSMCE2, IPO8,
LPCAT4, HMX2, MRPL49, GTPBP3, RAB11B, IRF2BPL, EPC1, NUP188, XRCC3, TPPP2, GID4, SLC35C1, PNPT1, NECAB3, BORCS8, MLLT10, NAA50, YWHAG, TBC1D30, TMEM26, RMDN3, GUCY1A2, MBLAC2, TMEM98, GALNT6,
BDP1, FYTTD1, KIAA1217, TLCD3A, CLTC, MPHOSPH8, TAF1B, REEP1, TIMM10, PPTC7, JSRP1, EZH2, PTPN21, RABEP1, SGF29, MINDY3, ZNF175, WDR7, RBM3, RNF146, VIRMA, HIGD2A, FSAF1, CBLB, MICU3,
NXPE3, MECR, DEPDC5, MRPL54, QTMAN, PDE12, CERK, CHRNG, QRSL1, ZAR1, FAM131B, TRIM37, EPOP, ABCG1, AP4E1, SLC45A1, SFMBT1, PDCD10, TMEM256, ART3, CDK8, TBC1D9, PSMD13, GNAL, MYPOP,
OSBP, LMTK2, MGST3, ASB13, TRNAU1AP, PLCXD3, LIN7A, WARS1, MUC5B, ANTXR1, PLAG1, NCAPD3, CCDC85B, YTHDF1, MYBL1, SIN3A, ATP5MK, TBC1D31, ASXL1, GXYLT2, FHIP2B, CCDC88A, SYT12, EEF1AKMT1, UQCRHL,
PPM1H, FN3K, TNKS, INSIG2, PRSS35, RDH11, FANCA, TBX20, OXR1, MFAP3L, MRPL3, PTPN4, STAM, TXNDC8, C15orf61, FKBP8, TLK1, NAPG, TFAP2E, MMP23B, BMS1, TRIM23, TPR, DFFB, TTLL11,
TIMM44, KCNJ12, MBD5, LYSMD1, ST13, SEPHS1, ANKZF1, ABCC8, ADGRL1, AFAP1, IER5L, OGFRL1, BICD1, IFT20, C18orf32, MTMR1, PDE4A, PIGQ, CKM, SRM, UGT1A6, KCNA1, ITSN2, EMC7, HOXB5,
DDIT4, RPS6KA1, NDFIP2, RAPGEF2, PTGES, RETREG3, GPBAR1, GRAMD1B, SRARP, RAB11A, TMEM170A, PDCD1LG2, DSC1, ADPRHL1, USP31, ATP2B2, WDR64, ISG20L2, AGTPBP1, BABAM1, COQ10A, IFFO1, EID2, UGCG, TTC33,
DUS2, SLC25A16, TBC1D15, MECOM, ARL4D, ZDHHC8, GOPC, NCBP1, NUDT5, CXXC5, KLF10, ZFAND4, SACK1D, GBP3, IGF1R, COG6, TMED5, TFF1, E2F8, INPP5E, CCSER2, HEATR3, CCDC148, SMIM12, GLRX,
DHH, MYO18A, NKIRAS1, GPATCH1, PTPRE, TMEM14A, SUPV3L1, STRN, GNAT3, GGA3, MEF2A, MRS2, SDHD, PPP1R1B, FEN1, ACAD11, SEMA6C, CTSW, VCPIP1, MRPS18A, GLT1D1, UBE4B, UGT1A1, ATXN3, ATG9A,
PPIG, ZNF367, NRN1L, MYCT1, CACNG7, PSTPIP2, MRPL52, SEL1L, OTOP2, MRPL34, PAX1, OSGEPL1, NABP1, PSPN, COQ6, EML1, CELSR2, INPP5J, IFT70B, UBQLN4, TSKS, RASSF5, CHM, GALR3, ZNF398,
PDHX, PAXBP1, PLEKHM2, RIMKLA, LRRC59, CNOT2, CTR9, KRT32, RHOT1, APOO, PCCB, LETM1, SGTB, PURG, CDH17, RNASE11, STAP1, NDRG4, ODR4, TRNP1, TUFM, IL4R, PAK5, TRIM35, ZBTB26,
FUT9, SYNDIG1L, PNLIPRP1, NDUFA10, EIF5B, SGCB, ZNF592, FAM110B, CEP152, TMEM126B, IRAG2, ATP5F1D, PPP2R2D, EGLN1, MTHFS, PCDHB3, PCYT1A, MAGI3, RUBCN, KLHL38, PPP1CB, TNFRSF13B, CDC5L, PRRT3, GDAP2,
ATXN7L3, ZSWIM7, AKR1E2, COX14, ZKSCAN3, TDP2, CCNE1, GGPS1, GOT2, TENT4A, ANKRD33B, SLC25A13, TAFA2, FXYD4, POLG, PAIP1, LARP4, RAB4A, CLMP, HPGDS, SPEG, CFAP91, KCNJ1, KMT5A, NDUFV1,
SAMD12, SPSB2, HSPBAP1, SORD, PPP1R37, LPCAT2, PSIP1, PPIB, TESC, IFT88, HSD17B7, CPEB3, CASP16P, CBL, MPC2, NOCT, WDR75, KAT6A, BSN, ZNF385B, CCDC92, SVOPL, CADM4, KRT77, ASXL2,
SDR9C7, KIF27, TSHZ1, FBXW7, RASGRP4, NACC2, RAPGEF1, ACTA2, MRE11, TCHHL1, CUL3, MEIS2, RDH14, FGF12, FMC1, PITRM1, PRDX2, SIAE, TTC39B, CCDC87, SHISA6, SRA1, GRIN1, MAX, KCNK6,
DPM1, RAD23A, PCNX2, NIPA1, SPRY3, CPLX1, PSMD6, GTSF1L, STRBP, CSNK1A1, LGI1, RBP2, ACER2, LLGL1, AKAP7, NELL1, FKBP2, EPHA10, FCAMR, MGAT5B, ABO, QRICH1, TRPC3, CCNI, MON1A,
DSTYK, TMEM86B, UBXN2B, GBX2, KLF8, ZNF397, CASP14, LIN7B, MAP1LC3B, MSANTD4, TMEM62, VIPAS39, ERCC1, ZBTB46, YTHDC2, RP2, SFR1, SMAD1, ESRRB, INSYN1, NDUFAF4, WWC2, DLST, RECQL, MAP1LC3A,
TPI1, MPHOSPH9, TEDC1, DNAJA2, USPL1, PLPBP, CEP126, COX6A1, CLCN2, NCAPD2, CD207, CCDC43, RASD2, CPEB1, SLC2A6, FMR1, CCDC27, LYPLA2, SHMT2, LRRC14, PAQR4, ARHGEF11, OVOS2P, C11orf87, MED20,
THOC7, SLC75A1, HEXIM1, TFEB, MEGF9, FARSA, GOLGA1, TMEM151B, POLR2J, PPP4R2, ANGPTL6, MCU, CAMK1D, AFG1L, KCNC3, DENND6A, ANKRD13C, CA1, LOC100129520, SLC45A4, TTC19, SHROOM2, PRMT9, RLF, INTS6,
PPP2R3C, TMTC3, LMNB1, EHD3, NDUFA9, PRKAG1, UBALD2, IRAK3, TIGAR, PSMC1, HACE1, ZFTRAF1, CUL9, HEXA, STAC, SLC5A7, UGGT1, FCER1A, SPG11, DOK5, ARPP19, SAFB2, RNF157, PRR16, SPIN4,
MED16, CEP76, ASAH2, SLC10A3, STRN3, DHX37, THSD7A, DDA1, C1orf116, FAM91A1, SPIRE2, NPLOC4, NINJ1, PRSS21, STK24, NPB, VGLL3, UQCR11, DIXDC1, KIF26A, NDUFB2, SLC9D1, ARL6IP6, B4GALNT3, BRAF,
GP2, NPAT, LRRTM3, SNCB, BCL2L15, PRDM2, TBX4, LTB, AHCYL1, DDX10, SAMM50, ZC3HAV1L, ROBO3, TRADD, KLHDC1, MYO6, TM2D1, ATP5MC3, ORC2, ADCY4, NECTIN4, IRAK1BP1, OARD1, FBXL18, EHD1,
EHBP1, DNALI1, CPM, PLS1, SEC14L1, DIPK1B, MGAT3, RNF43, BRF1, NDUFAF5

Gene list: basal part of terminal hypothalamus
